Organism: Homo sapiens
Source: Gene Ontology annotations
Aspect: cellular component
Evidence codes: IBA biological aspect of ancestor; IPI physical interaction

Genes annotated directly (6):
- MRE11 (MRE11 double strand break repair nuclease): part of, IPI PMID:16391231
- RBBP8 (RB binding protein 8, endonuclease): part of, IPI PMID:16391231
- NBN (nibrin): part of, IPI PMID:16391231
- BRCA1 (BRCA1 DNA repair associated): part of, IPI PMID:16391231; IBA
- RAD50 (RAD50 double strand break repair protein): part of, IPI PMID:16391231
- BARD1 (BRCA1 associated RING domain 1): part of, IPI PMID:16391231; IBA

GO term: BRCA1-C complex
A protein complex that contains the BRCA1-BARD1 heterodimer, CtIP and Mre11/Rad50/NBS1 (M/R/N) complex, and binds to DNA at DNA damage sites. BRCA1-C binding ta damaged DNA is required for DNA damage-induced Chk1 phosphorylation and the G2/M transition checkpoint.
Identifier: GO:0070533
Parent terms: is a nuclear protein-containing complex
